Organism: Danio rerio
Source: ZFIN single-gene phenotypes, by affected structure or process
Aspect: zebrafish anatomy

Genes whose perturbation gives this phenotype (2):
- ascl1b (achaete-scute family bHLH transcription factor 1b): (decreased distribution) ascl1b<ulg002/ulg002> (AB) ZDB-PUB-150904-11
- fhl1b (four and a half LIM domains 1b): (increased amount) WT + MO1-fhl1b + MO2-fhl1b ZDB-PUB-160205-2

Further genes annotated to more specific terms (5):
- cdx4 (caudal type homeobox 4)
- hhex (hematopoietically expressed homeobox)
- bbs4 (Bardet-Biedl syndrome 4)
- pax6b (paired box 6b)
- bbs1 (Bardet-Biedl syndrome 1)

Phenotype: somatostatin secreting cell
Identifier: ZFA:0009105
Synonyms: somatostatin secreting cells
Parent terms: is a peptide hormone secreting cell
Child terms with annotated genes: D cell (6)
